Organism: Rattus norvegicus
Source: Gene Ontology annotations
Aspect: cellular component
Evidence codes: IEA electronic annotation; ISO sequence orthology; ISS sequence or structural similarity

Genes annotated directly (12):
- Actl9 (actin-like 9): located in, ISO
- Actl9b (actin-like 9b): located in, ISS; IEA
- Actrt1 (actin-related protein T1): located in, ISS; IEA; ISO
- Actrt2 (actin-related protein T2): located in, ISO
- Actrt3 (actin-related protein T3): located in, IEA; ISO
- Ccin (calicin): located in, ISS; IEA; ISO
- Cylc1 (cylicin 1): is active in, ISO | located in, IEA; ISO
- Cylc2 (cylicin 2): located in, IEA; ISO
- Fndc8 (fibronectin type III domain containing 8): located in, IEA; ISO
- Gsto2 (glutathione S-transferase omega 2): located in, ISS; IEA; ISO
- H2bl1 (H2B.L histone variant 1): located in, IEA
- Wbp2nl (WBP2 N-terminal like): located in, ISO

Genes annotated directly: located in, ISS; ISO (4):
Actl7a, Capza3, Capzb, Fabp9

GO term: perinuclear theca
A condensed cytoplasmic structure that covers the nucleus of mammalian spermatozoa except for a narrow zone around the insertion of the tail. It shows two distinct regions, a subacrosomal layer and, continuing caudally beyond the acrosomic system, the postacrosomal sheath. The perinuclear theca has been considered a cytoskeletal scaffold responsible for maintaining the overall architecture of the mature sperm head; however, recent studies indicate that the bulk of its constituent proteins are not traditional cytoskeletal proteins but rather a variety of cytosolic proteins.
Identifier: GO:0033011
Parent terms: is a cytoskeleton; part of perinuclear region of cytoplasm
Child terms with annotated genes: cytoskeletal calyx (3)
